Organism: Schizosaccharomyces pombe
Source: PomBase single-locus phenotype annotations
Further genes annotated only to more specific terms: 704

Genes whose perturbation gives this phenotype (15):
- akr1 (palmitoyltransferase Akr1): akr1delta (deletion, microscopy) PMID:36650056
- bch1 (ChAPs family protein): bch1delta (deletion, microscopy) PMID:27974503
- cfr1 (CHS5-like protein Cfr1): cfr1delta (deletion, microscopy) PMID:27974503
- clr4 (histone lysine H3-K9 methyltransferase (Suv39) Clr4): clr4delta (deletion, microscopy) PMID:39786922
- csi1 (protein Csi1): csi1delta (deletion, microscopy) PMID:39786922
- emp46 (lectin family glycoprotein receptor): emp43-KYLS4 (amino_acid_insertion, Not assayed or wild type, microscopy) PMID:41203586; emp43-KAL (amino_acid_mutation, Not assayed or wild type, microscopy) PMID:41203586; emp43-KYA (amino_acid_mutation, Not assayed or wild type, microscopy) PMID:41203586; 1 more
- for3 (formin For3): for3delta (deletion, cell growth assay) PMID:11696322
- mga2 (IPT/TIG ankyrin repeat-containing transcription regulator): mga2delta (deletion, microscopy) PMID:33419777
- mic10 (MICOS complex subunit mic10): mic10delta (deletion, microscopy) PMID:38692277
- mic26 (protein Mic26): mic26delta (deletion, microscopy) PMID:38692277
- myo52 (myosin type V): myo52-ATPase-dead (unknown, Not assayed or wild type, microscopy) PMID:16421926; myo52-940-1516 (partial_amino_acid_deletion, Not assayed or wild type, microscopy) PMID:16421926
- nsk1 (Clp1-interacting, microtubule plus-end binding Nsk1): nsk1-11A (amino_acid_mutation, Not assayed or wild type, microscopy) PMID:21965289
- pli1 (SUMO E3 ligase Pli1): pli1-C321S-H323A-C326S (amino_acid_mutation, Not assayed or wild type, microscopy) PMID:39786922
- pmt3 (small ubiquitin-like modifier pmt3): pmt3-KallR (amino_acid_mutation, Not assayed or wild type, microscopy) PMID:39786922; pmt3-D81R (amino_acid_mutation, Not assayed or wild type, microscopy) PMID:39786922
- scd1 (RhoGEF Scd1): scd1delta (deletion, microscopy) PMID:21849474

Phenotype: abnormal protein localization during vegetative growth
A cell phenotype that affects the localization of a protein in a cell in the vegetative growth phase of the life cycle. A protein may be observed in a place where it is not normally found, absent from a place where it is normally found, or both.
Identifier: FYPO:0000443
Synonyms: abnormal cellular protein localisation during vegetative growth; abnormal cellular protein localization during vegetative growth; abnormal protein localisation during vegetative growth
Parent terms: is a localization phenotype during vegetative growth; is a abnormal protein localization
Child terms with annotated genes: abnormal protein localization to centromere during vegetative growth (82); abnormal protein localization to chromatin during vegetative growth (198); abnormal protein transport during vegetative growth (66); abnormal protein localization to medial cortex during vegetative growth (39); abnormal protein localization to actin cortical patch (17); abnormal protein localization to cell cortex during vegetative growth (42); abnormal protein localization to microtubule cytoskeleton during vegetative growth (16); abnormal protein localization to cortical microtubule cytoskeleton during vegetative growth (5); abnormal protein localization to mitotic spindle pole body (69); abnormal protein localization to nucleus during vegetative growth (150); abnormal protein localization to heterochromatin during vegetative growth (75); abolished protein localization during vegetative growth (128); abnormal protein localization to kinetochore during vegetative growth (52); abnormal protein localization to cell division site (56); decreased SAGA complex localization to promoter region (1); abnormal protein localization to cell tip during vegetative growth (91); abnormal protein localization to eisosome filament (1); abnormal protein localization to nucleoplasm (11); abnormal protein localization to actomyosin contractile ring (37); abnormal protein localization to pre-autophagosomal structure (21); abnormal protein localization to septum (16); abnormal protein localization to cell surface (6); abnormal protein localization to mitotic spindle (32); abnormal protein localization to chromosome during vegetative growth (48); abnormal protein localization to telomere during vegetative growth (26); abnormal protein localization to medial cortical node (15); abnormal protein localization to nucleolus (5); abnormal protein localization to nuclear body (2); abnormal protein localization to endoplasmic reticulum during vegetative growth (14); decreased protein localization to telomere (19); abnormal protein localization to nucleolus during mitosis (1); abnormal protein localization to Golgi apparatus (14); abnormal protein localization to vacuolar membrane (19); abnormal protein localization to mitochondrion (11); abnormal protein localization to vacuole (3); decreased mitotic cohesin loading (3); abolished mitotic cohesin loading (2); abnormal protein localization to cell periphery during vegetative growth (5); increased duration of protein localization to telomere (2); decreased protein localization to P-bodies (3); abolished protein localization to P-bodies (2); abnormal protein localization to septin ring (7); abnormal protein localization to actin cable (4); abnormal protein localization to cytoplasm (15); decreased rate of protein exchange in actomyosin contractile ring (1); decreased protein exchange at pericentric heterochromatin (2); increased protein exchange at pericentric heterochromatin (3); decreased protein exchange at subtelomeric heterochromatin (1); increased mitotic cohesin ssDNA (lagging strand) loading (1); decreased mitotic cohesin ssDNA (lagging strand) loading (1); abnormal intermittent protein localization to Cdr2 medial cortical node complex (2); decreased protein exit from Cdr2 medial cortical node complex during cellular response to osmotic stress (1); increased rate of protein exchange in actomyosin contractile ring (1); decreased histone exchange at silent mating-type cassette during vegetative growth (1); decreased histone exchange at transposable element during vegetative growth {EXACT="decreased histone exchange at transposable element during vegetative growth"} (1); decreased histone exchange at protein coding gene during vegetative growth {EXACT="decreased histone exchange at protein coding gene during vegetative growth"} (1); decreased protein localization to polysome (1); abnormal protein localization to endosome (5); decreased protein localization to protein aggregate center (3); increased protein localization to pre-vacuolar endosome (1)
